Organism: Homo sapiens
Source: ChEA3 tissue library, heart
Content: genes co-expressed with the factor in samples of this tissue

Co-expressed genes (300):
ZCCHC2, RBPMS2, CTSS, CYBB, TSPAN32, PTGDR, CERK, SLC35A2, SH3TC2, CABP4, IFRD1, ITPKB, TMEM40, WDR13, H2AC12, SHOC2, ARHGAP18, ACSL3, ZZZ3, AZIN1, EHD4, NCKAP1, CYBRD1, ZBTB4, EP300,
MANF, CLEC1A, DACT3, APOLD1, CDH19, ICAM2, IFNGR1, HBEGF, HLA-C, LPL, ZNF540, BIRC3, ANGPTL1, FAM107A, EPM2A, MAP3K6, F13A1, OMD, ZC3HAV1, FEM1C, PLPP3, RHOB, PPTC7, SPARCL1, CSGALNACT1,
IL10, CD36, PCDHB4, PRORSD1P, DAZAP2, PHYH, TMEM252, GIMAP5, EDNRB, PGD, IFIH1, NUDT13, ETFRF1, SERF2, HADHB, CMPK2, NDUFAF5, CIRBP, CPEB4, CD58, RIPK3, LPAR6, RGCC, KLF4, PTGR2,
GPD1L, ZC2HC1C, RP4-791K14.2, ITM2A, PDK4, FGL2, MTUS1, ABLIM3, MPP3, TACC1, KBTBD12, SESN1, GIMAP6, SGCG, MAP3K14, SORBS1, MAOA, PTPRM, C11orf91, PALMD, ENPP4, CD300LG, EIF4E3, ADPRH, P2RY14,
GCDH, MLIP, ABCA5, LMOD2, NLRC4, PDZD2, TXNIP, GFOD1, TRMT44, PTGER4, THBD, FHL5, CLIC5, H2BC21, PIP5K1B, IP6K3, MS4A6A, LONRF2, FKBP5, FOSL2, ZBTB43, LRRC10B, KLF15, ART3, OSBPL1A,
SLC25A20, TP53TG5, ARRDC2, FITM2, PPP1R3G, MTHFR, SLC25A30, MBNL2, PLCL1, CHPT1, KCND3, UBE2QL1, C10orf62, ATP1A2, TNFSF8, CDH23, ST6GALNAC1, MYOZ2, PITPNM2, MRPS28, ZNF438, STOM, CDADC1, STEAP4, MTMR10,
FBXO3, ZBTB16, ST3GAL1, BTNL9, TBC1D8, KCTD9, CCDC68, LYRM1, NIBAN1, LCP2, MCF2L, IGIP, VN1R1, TNS1, RETREG1, NPY6RP, FBXL17, SGCD, ADGRF5, CTD-2290C23.1, TNS2, TP53INP2, FBXL3, SLC41A1, ADHFE1,
YAF2, TASL, SAMD4A, ECHDC3, CLEC14A, LIPE, RPL3L, CFL2, EFCC1, EPAS1, TENT5A, MPC1, CKMT2, S1PR1, SLC19A2, GIMAP7, GALNT18, APOBEC2, LMBRD1, CDC42EP4, HLA-E, NIPSNAP3B, MFSD6, SLC25A4, MYOM2,
APOOL, GSAP, SBDS, CLEC9A, C1orf21, MS4A7, PLPP1, ELF1, COQ10B, CAV2, SCML1, GPNMB, ACSS1, RBFOX1, RNF13, NDRG4, GRM1, GIMAP8, CLMN, ASB11, DNAJA4, ABHD2, SCN5A, PARVB, SLED1,
ADPRHL1, ALS2CL, NXPE3, CX3CL1, MAGOH2P, CNGB3, ERICH6B, ABLIM1, OGDH, P2RY12, AL590762.11, IDH3A, ARHGEF37, TAMALIN, CPM, CPEB3, DIPK2B, CDC37L1, LRRC2, GLDN, PLA2G5, PRKAG2, NLRC3, USP13, THRB,
USP2, COQ8A, CYTH1, LIPT1, AKAP19, RGS1, ASAH1, NDUFA5, NRN1, SLC16A7, DUSP3, CALCOCO2, NEXN, NDUFS1, KLHL36, SRL, HSPB8, TRIM54, OXCT1, SMYD2, GOT2, AR, RPRML, APOL3, CDNF,
RNASE6, LONRF3, ISCA1, YBX3, SLU7, MYZAP, SFMBT2, AL590235.1, PEBP4, ASB8, TYRP1, HPR, INSR, NOAZFP, PTPRE, NCF1B, TIMM21, NAP1L5, PAG1, ANKH, VWC2, AC074367.1, TMEM273, PMP22, PDE3A

Transcription factor: KLF9 (KLF transcription factor 9)
